sarcoplasm
Gallus gallus, Gene Ontology annotations

The cytoplasm of a muscle cell; includes the sarcoplasmic reticulum.

Identifier: GO:0016528
Parent terms: is a cytoplasm
Child terms with annotated genes: sarcoplasmic reticulum (46); junctional membrane complex (10)
Aspect: cellular component
Evidence codes: IBA biological aspect of ancestor; IEA electronic annotation; ISS sequence or structural similarity

Genes annotated directly (1):
- MB (myoglobin): is active in, IBA | located in, ISS; IEA

Genes annotated directly: located in, IEA (5):
GSN HABP4 JPH1 JPH2 JPH3

Further genes annotated to more specific terms (45):
- CALR3 (calreticulin 3)
- BBS5 (Bardet-Biedl syndrome 5)
- S100A1 (S100 calcium binding protein A1)
- SRL (sarcalumenin)
- A0A8V0WZF8
- TRDN (triadin)
- TMEM38A (transmembrane protein 38A)
- NOS1 (nitric oxide synthase 1)
- A0A8V0X7J4
- COL6A1 (collagen type VI alpha 1 chain)
- SLC30A7 (solute carrier family 30 member 7)
- HAX1 (HCLS1 associated protein X-1)
- LOC107050773 (uncharacterized LOC107050773)
- A0A8V0X287
- ITPR1 (inositol 1,4,5-trisphosphate receptor type 1)
- RYR3 (ryanodine receptor 3)
- LOC101748756 (ryanodine receptor 1-like)
- SYNE2 (spectrin repeat containing nuclear envelope protein 2)
- NOS1AP (nitric oxide synthase 1 adaptor protein)
- CASQ2 (calsequestrin 2)
- FKBP1A (FK506 binding protein 1A)
- HSP90B1 (heat shock protein 90 beta family member 1)
- P3H2 (prolyl 3-hydroxylase 2)
- CACNA2D1 (calcium voltage-gated channel auxiliary subunit alpha2delta 1)
- A0A8V0X4H2
- RASD1 (ras related dexamethasone induced 1)
- POMT1 (protein O-mannosyltransferase 1)
- TMEM38B (transmembrane protein 38B)
- LOC107050717 (calumenin-like)
- PLN (phospholamban)
- THBS4 (thrombospondin 4)
- ATP2A2 (ATPase sarcoplasmic/endoplasmic reticulum Ca2+ transporting 2)
- REEP5 (receptor accessory protein 5)
- ATP2A1 (ATPase, Ca++ transporting, cardiac muscle, fast twitch 1)
- ANK1 (ankyrin 1)
- ITPR2 (inositol 1,4,5-trisphosphate receptor type 2)
- MTMR12 (myotubularin related protein 12)
- CALR (calreticulin)
- RYR2 (ryanodine receptor 2)
- ITPR3 (inositol 1,4,5-trisphosphate receptor type 3)
- ATP2A3 (ATPase sarcoplasmic/endoplasmic reticulum Ca2+ transporting 3)
- THBS1 (thrombospondin 1)
- H6PD (hexose-6-phosphate dehydrogenase (glucose 1-dehydrogenase))
- AKAP6 (A-kinase anchoring protein 6)
- BAG5 (BAG cochaperone 5)
